periventricular stratum of r10BM
Mus musculus (genes given as human orthologs), Harmonizome dataset Allen Brain Atlas Adult Mouse Brain Tissue Gene Expression Profiles

Set type: tissue
Association: gene-tissue associations by differential expression of gene across tissues
Measurement: gene expression by in situ hybridization

High expression (1137):
BAHCC1, CYB5R1, SYNJ2BP, ATP5MK, TSGA10, RERE, METTL26, POLR3B, ANO10, BECN1, IDH1, TMEM126A, CYBC1, CALCB, G3BP2, GATAD1, PROS1, ONECUT2, C1orf53, CSNK1D, ITGB1, BRDT, PUF60, TXNRD1, PLAA,
FH, DNAI3, OXA1L, PIK3CB, ZFC3H1, MAP4K2, FAM135B, ARHGEF17, CRKL, WDR7, MCAM, TIMM23, SYNC, C9orf72, ADAMTS20, CLCN5, COA3, B4GALT5, ORC2, NUDT12, KIF5A, DDX10, DCPS, TLE5, AGTR2,
ASCC1, PGAP6, TMEM87B, CLDND1, STX7, NSMCE1, EDIL3, GYG1, ANXA5, XK, MSL1, SLC6A15, TTC39B, FGF13, UROD, C17orf75, ACLY, TRAPPC1, PGF, PDE7A, ALG5, UHMK1, LCMT2, HCRTR2, TTLL9,
MYO18A, ADAMTS16, MRPL35, ACADS, RHOV, SNPH, CDK5RAP1, CARD19, SDHD, WDFY3, SUSD2, IDH3G, TSLIG1, CRIPT, ENDOG, STRAP, CFAP69, SLC5A7, AHNAK2, TFE3, RB1CC1, UFD1, SGCB, TUBB1, COX5A,
WDR74, TSPAN17, NDUFC1, SMAD1, UBQLN4, TAF11, TRAPPC11, S100A10, PIP4P2, NYAP1, FAM76B, FARSB, CUL9, NDUFB6, SRPRB, ANXA2, TTLL6, ZMAT3, PAQR4, HSPB6, GMPPB, MTF2, PPP1R3F, MPHOSPH8, UROS,
DHX29, SLC45A3, SQLE, MCF2, GBF1, DEXI, HCN1, ADRA1D, NDUFS8, GGA3, CYP2C9, SLCO6A1, ACADL, DTNBP1, AKAP11, TRAPPC3, DNAJA1, ALG1, ZC2HC1A, BDP1, PPP1CA, METAP1, SACK1E, RAB11FIP5, PFN4,
TMX2, LAYN, BMPER, ABCB11, HOXD4, FTO, RBM3, PNRC1, PTDSS1, STK38L, SLC25A25, CRAT, FKTN, BCAM, TCF19, KDM2A, DHX9, NDUFAF5, ZNF474, LOC100132146, CLTC, PPM1H, PGS1, RAB39B, AK3,
ENY2, POU4F1, UGCG, VIT, P2RX5, ADAM19, UTP3, CENPL, PSMB7, SLC5A1, UCHL1, COL5A3, TSC22D3, GCNT3, TTBK2, MSH6, SCEL, RHAG, SPTAN1, SRP14, ARL5A, ZNF3, MEIS3, GRIN3B, CLYBL,
TSPYL5, PSMA7, NUS1, BRSK1, CALHM4, TAS2R4, FGGY, WDR45, RPS19BP1, NPC1L1, KANSL2, HSPB1, FAM149A, MRPL46, SLC22A13, HOXB4, SUCLA2, CDKN2B, MYH10, RIMS4, TOP2A, LYPLA1, ABHD12, SKP2, UBE4B,
CFAP221, SUPT3H, RABAC1, ELOVL1, DNAJC25, SNX32, TMCO1, LRP2, TAF6, NINJ1, GABRA6, PSMA6, OGDH, LETM1, RPL15, NPDC1, ATP8A2, ITPR3, ATP5MC3, LRP12, LGALS1, TPI1, PPP1R13B, DNAJB7, MAB21L2,
PTPN18, MRPL54, ANO2, PPIA, CD109, VPS37B, GPR150, KIF13A, IL6ST, FECH, VSX2, SAMD3, EIF4ENIF1, PSENEN, RABL3, FGF20, NEK9, CEP290, HAUS1, NOX3, CHIC2, SLC18A3, SLC26A1, SFN, FBXL17,
BLMH, RTF2, UBXN1, DHRS13, CHODL, GOT1, NLRP3, HSPA9, CST11, CDADC1, LTBR, SLC4A3, IRAK3, METTL3, VMP1, PNPLA7, CAPG, UIMC1, SUN2, A4GALT, TRAPPC8, ANXA4, AGBL1, COPA, TRMT112,
MIMS1, KRT32, HPS3, SLC68A1, ATE1, DDX6, LYRM9, STC1, CLDN12, FNDC10, ZFP2, MYOM2, PACSIN1, TOM1L2, GOLPH3L, ENTREP1, ROR1, SFMBT2, KIZ, H1-8, LAMP1, BTBD1, ECSIT, ACBD4, POLDIP2,
PQBP1, NSG1, TYSND1, NCOA4, NFYB, CAST, BAZ2B, TPT1, MAP4K4, CCDC47, USO1, NOX1, PRPS1L1, LRRC10B, CAPN1, GJA8, CIB2, NCKIPSD, HSPE1, COG7, ABT1, GRB14, SACM1L, MPDZ, MRPL19,
COLGALT2, FOXI1, MTBP, GAN, KCTD8, MPZL2, EIF2AK1, HLX, RARRES1, CBFB, AKAP6, SLC7A1, SORD, MORF4L2, AXDND1, TAF1B, LNPK, CREG2, MAP2K3, CPT1A, CREB3L1, SCNN1G, PSMB11, CTTN, CASC3,
UNC80, BDKRB2, ADPRM, TMEM62, LAX1, MSN, YIPF1, CEP126, PPP1R16A, ZNF32, PSMC2, RACK1, MPZ, TIGAR, PTPRCAP, SERPINA3, BPNT2, RGS6, RUNX1, DOK1, NSDHL, DNTTIP2, IDUA, PAM16, ELAC2,
RPS2, CPTP, NCBP2, DHRS1, NCKAP1, IHH, TSC22D4, DCN, OLFM2, UBXN10, SEC24A, FAM217B, ADD2, C2CD2, RYK, TBC1D9B, SLC35B2, PLK1, SACK1H, SF3A3, ABCA7, TRAK1, STMND1, ETFDH, DNAH11,
ACOT8, LIPI, SLU7, UBQLNL, SPZ1, SNAP23, STAT3, CXCL3, GJC3, PRDM10, ORAI1, LNPEP, COG5, SLC38A9, LMBRD2, ANKRD35, WNT7A, DGKQ, ARRB2, DMAC2, TRAF5, SUPV3L1, ATP6V1H, IL17RC, MED8,
CRADD, LHX4, PDCL3, CCDC81, UCK1, HSPD1, STIL, MAP2, NHS, ZBTB1, HSPA5, OR2T8, NDUFA9, TMEM163, ODR4, DENND5A, SPOUT1, PPIL1, RELB, RNF103, DMXL1, FXR1, NIPSNAP2, RAB3IP, KCNJ14,
FCF1, CARMIL2, IDH3B, FAIM, ADAMTS6, ZNF408, UNC13C, LMO4, NFATC2IP, RNF20, IRGM, DDX1, CACNB3, SNX22, UNC93A, ACYP2, NUDT14, XCL1, UBXN7, LMX1A, PTPRT, ACADM, MMP27, BACH2, TBL1X,
COPS6, GPAT4, PEX11B, PRDM2, SCRN3, TROAP, IFT46, FAM209B, DPYSL4, ACTA2, SMIM1, POLR1C, AQR, PCYT1A, ATP5MF, LRRC8C, SYCE1, RAPGEF6, SEC61G, UTP6, ZNF296, HSPB8, FCER1A, MMP23B, ZC2HC1C,
SCMH1, PAFAH1B3, AMBN, KCNG1, RPAP1, TM6SF1, NDUFB5, COL20A1, C5AR1, REEP5, GORASP2, COG3, EFNA3, CDH1, EGLN3, PJVK, SLC7A6OS, FGB, TMEM14A, PDCD10, SLC25A45, SPRR1A, PSMB1, SLC35H1, STMN2,
LRRC41, CCDC13, ODAD2, CNMD, SNN, SF3B4, NDRG4, TNK2, TM2D2, PTF1A, PPFIA1, HARS2, CDA, PLEKHD1, ACSL1, INSIG1, NDUFA1, PPP1R21, NKAIN3, ADAMTSL2, IKZF2, PIP5KL1, MGAT4A, YEATS2, MRPL39,
ZNF729, LRRC34, SEMA3C, L3HYPDH, GCNT2, IFT70A, MAPRE3, NRG2, C3orf52, UBE4A, SLC34A1, ZNF22, TXNDC8, CD46, ASCC3, IGSF3, SELL, FSD2, KLHL15, LDLR, PTAFR, PYGB, ERICH3, BICD1, PRUNE2,
COPS3, TARBP2, CEP57, PTK7, MGA, IRF1, IFT172, CFAP20, SAXO1, DECR1, PLCXD2, SLC31A2, COG6, EXOC5, WWP1, ARID4B, GPR62, UBE2O, FAM217A, USP14, PSMD1, TAF1D, APLNR, KLHL24, CYP26B1,
ACP1, EDDM3B, C5orf15, RNF6, GTPBP4, THEM4, CCT3, SSPOP, ATG4B, HOXB5, IPO8, LGALS8, DPY19L4, UTS2B, SNRPD3, BABAM1, SCRG1, MOB3B, TTC23, PRXL2B, ADGRF1, THOC5, RAB6B, PLEKHA8, KRT12,
NUMA1, TYR, TTC34, KDELR2, HYAL2, PSEN1, SEM1, PSMD5, GPR171, MYO1D, METTL22, ZW10, CCT6A, GPC1, MAP1S, RALGAPB, STK4, SPIRE2, CYP51A1, TESC, NFKBIE, PDE4B, BPHL, PALM3, DYNC1LI2,
WDHD1, UBASH3A, MAN2B2, TAGLN2, KIF21B, ITGA3, CHFR, KXD1, WDR59, ARG1, NFE2L2, DIP2C, WNT8B, NDUFB2, NAA80, PKN1, IER3IP1, CSNK1G3, OR7C2, NCOA7, CTNNA2, LEO1, CNST, ZNF648, RIMOC1,
BMX, PRPH, DAP3, DDT, ATP6V0A1, HIF1AN, LEPROT, ITGA1, LRP2BP, NOL3, SLA, LAPTM4A, SEPTIN7, SPRYD3, CNN3, GALNT15, INSM2, MPP1, EIF1B, HSD17B7, ABCC5, HADHA, UBE2G2, NUDCD3, NUDCD1,
FZD8, RTKN, CIAO1, MAN1B1, STK32A, TNIP3, PLK3, STARD4, ANGPTL1, CDC14A, PLCE1, CD72, DPP9, KIAA0232, RNF41, ABCC2, NLRP2, LOC101928991, OPN1LW, SGO2, JRKL, MAP7D1, SLC29A4, PCDHB1, TRAF3,
BNIP3L, PGAM1, GALNT12, CCKAR, MROH1, PREB, MICU2, DEGS1, RABEP2, JKAMP, ZBTB48, SLC8B1, PLD5, ELMO3, SNAP91, SELENOV, PAK1IP1, ZNF385A, VRTN, CXCL10, SREBF2, IP6K1, PCBP3, SEC24C, FOXD3,
TOPORS, NRP1, NALF1, BRAP, CENPP, ZNF688, AKR1E2, PDK4, CWF19L2, IQCH, HDHD2, SOS2, MTSS1, SUPT6H, PACRG, SPOPL, LRMDA, HS1BP3, C1orf50, MAP3K20, TSHZ2, CDC42BPB, COX7B, LEMD3, BMPR2,
POU2F1, MRPS18A, KAT5, AKNA, SDCBP, MOG, BBS7, TPP2, OPN4, GAB3, F7, SLC35A5, VDR, ENO4, IQCJ, ATP5MF-PTCD1, MAGEE1, SNX29, TEDC2, CTNND2, MARVELD3, CCR6, ALKBH2, SRPRA, ZNF664,
BTG4, EFHD1, SETBP1, TRIM24, CERS1, DMXL2, USP5, CFAP157, INSL6, KMO, TMF1, LMF1, MSMO1, MAT1A, STAT1, SPATC1L, ADIPOR1, SESN3, CABP7, DTD1, TASL, MTMR3, FRMD6, CCDC32, PPARGC1B,
ATP2C2, POGLUT1, APOBEC2, IRAK4, TFIP11, PDK3, ITGA11, ZNF516, VPS33B, SGPP1, ELF4, IL36R, ZNF567, TIMM8A, SLC45A1, DMWD, NME2, HOXA2, BLTP2, FRRS1, P2RX6, PARN, FBXO7, LIG1, ABHD8,
SLCO2A1, BEX3, TMEM230, TRIM16, NRCAM, CTNNBIP1, ABHD11, M6PR, MCOLN1, JAK1, ZNF503, S100B, PLXNA3, MAPRE1, MAFG, GAB1, MAPK11, ZC3HAV1L, ZNF266, ZNF76, CHMP2B, CLEC4M, GNG11, MEX3A, MARS1,
TJP1, RASSF2, GPR75, GJD2, CNR2, TSPAN4, SEPTIN9, LMO2, METTL18, ARF4, ATP5PO, GAS2L1, MMAA, DPYSL5, ME1, PKD1L2, TCEA2, PTHLH, MYB, NIM1K, MECR, C5orf63, EPB41L5, FDFT1, UBFD1,
PLAAT3, CYP11A1, ATG5, PRKCA, CEP120, ZNF208, TMOD2, TLN1, RMND5A, DNAH6, MAPT, SMPD1, RUSC2, FAM170B, LGSN, RBMX2, CSK, GSPT2, TMEM196, AFG3L2, NSUN3, MEIOC, RYR3, ANLN, EIF2S2,
SPRR3, MLXIPL, CCDC66, SLX4IP, ZNF91, SLC2A4, CYTIP, HNF4A, GABRA2, PYCR3, IDS, OSTN, CPLX1, TADA3, ARHGAP42, AQP9, TTPA, ELOVL4, GTPBP3, AGPAT3, HES2, GGPS1, FAM167A, AURKAIP1, RPP14,
AKAP12, KLHL11, PARP1, PAG1, GPRIN2, DCTD, LRRC8E, ELOVL5, UBXN11, EXOSC3, ANKRD33, SEC11A, ADRM1, CIAPIN1, OSGIN1, PGD, CDH17, G0S2, TPRKB, ERO1A, PATE2, DAAM2, ZNF235, ADIPOR2, ACTC1,
DPPA4, JUND, PDCD2, LHX5, UTS2, C19orf18, LTN1, FRS3, ATP11A, COQ6, CD80, CEP43, SCN9A, MINDY4, MYLK, SOX10, SLC44A4, BRSK2, PELI3, CANT1, TLE6, SLC10A4, PLA2G10, TIMM22, MOGAT2,
GPATCH11, RNF38, CCT5, TMEM52, ALPG, TSSC4, ADAP1, PDE1C, ANKS1A, RRP15, LGR5, MYH7, ERICH6, CYP3A5, TMEM169, DPF2, ABCD4, MCTP1, SLCO3A1, INTS1, COPS9, HOXA3, SLC25A31, DCAF8, BRD2,
PLOD1, C1GALT1, GPR87, FNDC4, TBC1D21, IL2RB, ARB2A, PSMB6, OMG, CSDE1, SPMIP3, ZSWIM2, SNX5, NDUFAF8, CSF1, CIBAR1, HELT, STUB1, ERAS, LHFPL1, IRX3, KRT28, ASPNAT, UTP14A, MEP1B,
LAMTOR1, REEP1, ZBBX, VDAC3, HPS4, CHURC1, HAPSTR1, SPDL1, RAB2A, MORN4, CEPT1, ADAM21, PTPN9, PDLIM2, TMEM202, CEACAM1, USH2A, CD81, PTAR1, RTL5, GFRA3, CADM4, HTR2A, MMP11, ORC3,
SLC38A12, SLC2A10, KIF22, IL6, LRP1B, PCBD1, KLK6, PPP2R1B, ANKRD55, COQ3, MORC3, BMPR1B, TANGO6, DDRGK1, EFCAB14, CFAP418, SLC26A5, ATP6V0B, RNF139, BIVM, TRMT11, LLGL2, NUFIP1, VPS18, ADRA1A,
STAT5A, UBE2G1, SERINC5, MDC1, UBR4, SIX6, IHO1, ABCC10, RPGRIP1L, BCL2L11, GJB1, CCDC177

Low expression (466):
PWWP2B, MUC20, TMEM71, AZGP1, CALHM2, PAPSS2, DHX32, GRK4, FGG, MTG2, CD63, HLA-A, DENND1C, ZNF287, MPRIP, NDUFAF3, LPXN, MAD2L1BP, C1RL, VCF1, CFAP95, CDK5R2, CD7, PLCH2, CWC27,
NINL, DHX34, ATF7IP2, SULT2B1, ZNF436, NFE2, GGA1, RAD51D, SEC14L2, ZNF275, LEMD2, HSF5, IP6K3, CASTOR1, SMIM24, B9D2, TAOK1, C6orf47, CARS1, ACOT2, ZGPAT, ZFPM2, CD40, KCNC1, MTARC1,
DIDO1, IKBIP, CDK7, XCR1, CLTRN, CBX4, EGR1, CXXC1, APBA3, ALG8, EIF4E, ST6GALNAC1, FAM32A, DCLK1, TSNAXIP1, RAD51B, NEUROD2, CRIP3, HOATZ, EIF2AK4, ING2, NXT1, TERT, LAS1L, PSMC3IP,
TFEB, MMADHC, CRYBG1, TRIT1, AEBP2, B3GAT1, ECHDC1, DPF3, RPAIN, TMEM167B, SULT1B1, TUFT1, MARK3, HOXB1, FAM167B, SPMIP5, FBH1, MTCL1, KCNK5, MCCC2, DCAKD, HSD17B1, MSX2, TBC1D16, RBM12,
TIMMDC1, CAPN13, METTL25B, CPN1, PLCL2, OBSCN, ADRA2C, RSL24D1, BTNL2, MMP12, SRSF11, TRIM55, CTC1, SELENOO, ACTG1, RPE, LHPP, PIK3IP1, GATD1, LARP4B, MYO5C, XRCC1, RIN1, LIAT1, ZFP28,
MRPS16, PLAG1, FOXJ3, FAM241B, SPATA18, OLR1, CNIH4, KLHL40, WDR37, CCDC198, SCLY, IQCC, OLFML3, ZFAND6, RBM34, SAXO5, C17orf58, SIRT7, KLHL30, TMC3, OR1N2, PMM2, CA5A, MATR3, ZC3H12A,
RILPL2, THEM5, NOC4L, CTDNEP1, ETV1, DCTN2, YPEL2, TTN, CHD8, PPP1R26, FAT4, STK26, ASPH, HSBP1, PAPSS1, DUSP5, RAI2, MRPL16, NPL, OSBPL10, APOH, FOXD2, ACAD8, FLOT1, SLC16A11,
EXOC3L2, SELENOS, SETD2, MAPK4, CMKLR2, RGL2, RCE1, TRIM6, HINT3, THAP11, GAL3ST1, ZNF692, NHERF1, PDZD11, ZGRF1, DNAJC17, PTPRN2, ISCA1, CHAF1A, BCAP29, TASOR, FADD, TFDP1, ABCA8, PRXL2A,
SH3D19, VSIG4, MINDY2, ITCH, MED13L, HEY2, ACTL7A, LMLN, CCDC148, ROGDI, ABRA, AASDH, LRRC2, IGFBP4, STAMBP, CASR, CDC42SE2, CCDC110, DNAJA3, GUF1, NONO, PHF14, KRT13, GAPVD1, LYRM2,
LNX2, RNF126, NAGS, CHD1L, EXD2, GFM2, HOMER2, ATP5PD, BRK1, PRKCG, SLC35G6, ANKS1B, SERPINA7, FKRP, GLI1, CGAS, KCNN4, CCNK, CREB3L4, TIPE2, WIPI1, TRIM44, DNMT3L, MRPL18, KIF3B,
FBXO43, BBS9, ATN1, NQO1, DOLPP1, SOWAHD, CENPB, BMP6, ACSS1, AIRIM, BHLHE40, DISC1, INHA, EMID1, CSPG4, TOB2, ING4, ZMIZ1, SDAD1, TSC2, EIF4E3, PDK1, RHBDL3, KRT82, C1QTNF7,
DUSP2, GULP1, RNASE1, MXRA8, ERI2, CPT1B, RTL4, RAP2A, PMVK, CHL1, SOWAHA, GRXCR1, MOB3C, SMYD1, LOC100506944, ZNF383, MACC1, GSKIP, RIPOR1, CTDSPL2, ZNF658, LRRC24, RNF122, MAT2A, DCAF13,
SPTBN4, METTL2A, PDLIM4, INO80, ENG, ZFP36L1, SIMC1, MINAR2, MPHOSPH6, OAF, KY, TUBGCP5, TENT5A, TMC8, CPPED1, USP20, SUGCT, SLC30A2, CEMIP, FGA, ZNF473, NUSAP1, RAPGEF3, TNFRSF13C, CAND2,
ARFGAP3, MLPH, CABP5, STIM1, CXCR6, ROBO4, TYROBP, SHKBP1, MAFF, ZFP36, REV1, SLC20A2, CNPPD1, GAS7, MRGBP, LILRA5, CEND1, KYNU, NEIL3, FKBP1A, VPS9D1, AK5, THYN1, EIF3I, KLHDC9,
BLK, JPH2, AGXT, OTUD6A, ATXN7, CYP4F12, PPP6R1, FERD3L, ATF7IP, AKAP14, ADAMTSL1, NR4A3, KCNK4, PIP5K1C, SSH1, SLC39A8, APIP, SF3B3, ECD, ZNF322, SACK1G, TOGARAM2, TMEM174, SRRT, MCMDC2,
TMEM108, JDP2, AEBP1, RPL35, CUL3, SUZ12, PC, XPO6, COL13A1, KBTBD7, GOLT1B, TMEM116, RPL22, ZHX2, BPTF, PPP6R2, LSM1, TMEM86A, OCEL1, NME7, CPOX, USP2, RASL10A, XAB2, TOE1,
PCDHB15, ELAVL3, PEX10, MPP2, PANK1, PDE4DIP, MBOAT2, SNX2, CDIN1, HMGXB4, SATB2, RRH, NKAIN1, SPPL3, IFT56, ZC3H18, CD3D, TCOF1, EIF4E2, TBPL2, MRPL33, CHDH, CPLANE2, SEMA3F, ARHGEF6,
MYF6, SVEP1, ARMCX1, PCNX1, TRANK1, TPM3, TEX35, PALM, DYNC2LI1, CD6, USP27X, TIFA, DHRS7B, PRSS41, LGALSL, CCDC9, LUC7L, MRI1, ENAM, PLA2G2E, TRAM1, CES3, MICOS13, CDKL3, CDCP2,
GASK1B, ZHX1, RIC1, THBS1, KDELR1, AGXT2, SERF2, UPB1, TNFRSF18, MRPL30, PRPF6, OVGP1, SERPINE1, ECE1, SELPLG, CBX7
